Organism: Mus musculus
Source: miEAA, miRPathDB GO Cellular component mature

microRNAs (5):
- mmu-miR-1946b
- mmu-miR-3080-3p
- mmu-miR-3092-3p
- mmu-miR-323-5p
- mmu-miR-532-5p

microRNA set: CRD-mediated mRNA stability complex
